Organism: Homo sapiens
Source: miEAA, miRPathDB GO Biological process mature

microRNAs (3):
hsa-miR-1204 hsa-miR-125b-1-3p hsa-miR-143-3p

microRNA set: sphingolipid biosynthetic process
